Organism: Dictyostelium discoideum
Source: Gene Ontology annotations
Aspect: molecular function
Evidence codes: IEA electronic annotation; ISS sequence or structural similarity

Genes annotated directly (1):
- ebp (hypothetical protein): enables, IEA; ISS

GO term: cholestenol delta-isomerase activity
Catalysis of the reaction: 5-alpha-cholest-7-en-3-beta-ol = 5-alpha-cholest-8-en-3-beta-ol.
Identifier: GO:0047750
Synonyms: cholestenol D-isomerase activity
Parent terms: is a intramolecular oxidoreductase activity, transposing C=C bonds
